Organism: Homo sapiens
Source: miEAA, miRWalk GO mature

microRNAs (11):
hsa-miR-106a-5p, hsa-mir-1258, hsa-miR-1258, hsa-miR-1301-3p, hsa-miR-26b-5p, hsa-miR-29a-3p, hsa-miR-29b-3p, hsa-miR-30a-3p, hsa-miR-30e-3p, hsa-miR-335-5p, hsa-miR-941

microRNA set: GO0006029 proteoglycan metabolic process
